Stomach_Subramanian04_49genes_PDGFRA
Homo sapiens, GeneSigDB

Table 2c. SAM for GIST mutants: First 50 genes with highest differential expression in PDGFRA mutant GISTs Input parameters for SAM analysis: imputation engine is 10 nearest neighbor imputer; data type is two class-unpaired data; data are in log scale; number of permutations is 100; RNG seed is 1234567; delta fold changes are 0.31488 (KIT exon 11)  0.36226 (KIT exon 9) and 0.25929 (PDGFRA)

Tissue: Stomach
Study organism: Human
Platform: Custom cDNA Array
Source paper: PMID 15326474, Table2c1

Genes (41):
AGT ANGPTL1 APOD C1QA CCL2 CH25H CLDN11 DLK1 ECM1 EGLN3 EPB41L3 FBLN1 GPC5 IGF1 IGFBP5 IL15RA ISL1 ISLR JCHAIN JDP2 LUM MAPT mutant MX1 NCF1
PDK4 PLK2 PPP2R1B PRSS2 PSMF1 RARRES2 SCUBE2 SEMA5A SORL1 SPON1 STOM SULF1 TLE3 TYROBP VWF WNT9A
